GO term: CDP metabolic process
Species: Candida parapsilosis CDC317
Database: Gene Ontology annotations
Description: The chemical reactions and pathways involving CDP, cytidine (5'-)diphosphate.
Identifier: GO:0046704
Synonyms: CDP metabolism
Parent terms: is a pyrimidine ribonucleoside diphosphate metabolic process; is a pyrimidine ribonucleotide metabolic process
Aspect: biological process
Evidence codes: IEA electronic annotation

Genes annotated directly (2):
- RNR21 (ribonucleotide-diphosphate reductase subunit): acts upstream of or within, IEA
- RNR1 (ribonucleotide-diphosphate reductase subunit): acts upstream of or within, IEA
